# ATHB-15 (AT1G52150) (part 2 of 2)

Organism: Arabidopsis thaliana
Source: AGRIS AtRegNet

DAP-seq targets, PMID 27203113, continued:
PUM11, CYB-1, AT5G08391, CID7, ANT, AT1G50970, SULTR3;1, NLM1, AT3G05460, AT2G10670, CYP79A2, ARFB1A, AT5G45880, AT4G08151, AT5G12930, AT1G22910, AT4G17940, AT3G22540, CYCB1;4, CPK15, AT3G26720, AT4G23740, ARLA1B, RPF2, AT3G43830,
AT3G32040, AT3G05165, PDLP7, MUM2, AT2G07550, AT5G38130, AT5G58830, AT1G16800, AT5G49665, AT3G28140, AT3G44090, AT3G27770, AT5G61800, AT5G53590, DEG16, AT5G22760, AT5G01380, AT3G18840, RD2, FBS3, ACR10, bHLH104, AT1G53400, ABCG40, AT5G53010,
AT3G47295, IAA12, AT5G10310, PCR1, AT3G44980, NEK1, AT3G10980, AT4G25070, AT3G06180, AT3G42320, ERF8, CYP71B8, AT5G07570, CAT9, AT5G59990, AT3G52980, TO2, AT1G63820, AT5G19810, AT5G07225, AT5G38650, AT1G29220, AT1G24485, AT5G03990, AT1G09580,
BRX-LIKE3, AT3G24535, WRKY71, AT5G56610, AT2G06170, ZFP1, AT2G46600, AT2G22230, AT2G21520, RUG2, PLP6, AT1G10640, AT2G27770, SCPL51, PIF3, RHD1, AT1G55410, TIM8, AGL46, AMR1, AT1G54660, NFU1, AT4G36700, AT4G14920, AT1G50770,
AT3G14320, AT5G27530, MYB53, AT1G19835, AT3G45190, iqd9, AT3G13275, AT2G37470, ATXR6, SDN2, AT5G35050, GA2OX7, AT4G36370, AT1G13200, AT4G03000, AT2G15510, CEL3, SLP2, AT3G21338, AT5G01881, AT3G53550, AT3G44710, ENODL20, AT5G30060, AT3G51171,
AT1G26921, AT5G26250, AT4G01925, AT5G15990, AT1G16750, AT3G46340, AT4G04402, AT3G57490, AT3G50250, ULI3, AT5G65170, AT1G42480, BEL1, MUR4, AGP7, NAGS1, AT3G25290, GRF9, PDE340, RHS14, ATMAP65-6, U1A, CYP710A2, AAP4, REV3,
PIN8, AT2G25305, FUT6, PUMP1, AAP2, AT1G70010, PRP39-2, GILT, AT5G53030, AT1G13920, AT4G06632, AT2G06540, AT1G80170, HSFB4, AT1G31510, TCP15, KAT2, BHLH32, SWEETIE, AT3G26805, AT1G76210, DCF, AT3G06590, AT3G50540, AT1G18270,
AT4G22800, AT1G56690, AT4G23670, AT1G66300, WRKY45, SDP1-LIKE, AT2G25910, AT4G09100, AT5G59960, AT5G53100, AT5G24650, AT4G35820, TAF11, ARF19, ROXY1, PID2, AT4G16850, AT1G53620, CRF2, AT5G12300, AT5G18230, AT1G47765, AT5G04267, PSBY, AT1G27750,
AT5G17740, AT5G15948, MIR861, ACAT2, AT1G14170, AT3G20990, AT3G30510, SYN4, AT3G07850, AT5G37560, AT5G67430, GIK, AT5G66960, AT5G56890, AT2G27535, AT1G23205, HB34, AT1G12938, AT3G28460, EMB1968, AT5G53020, AT5G53588, AT1G29240, AT2G06950, AT4G18823,
AT3G23420, AT5G53720, TRM26, AT2G28401, AT3G12390, NINJA, SNZ, FK, AT2G14060, AT2G07310, AT5G11070, TCP24, AT5G49870, AT2G26440, AMK2, NOI, SPDS1, CYP707A3, APD4, AT1G35190, TRFL5, UBP20, NRT2.6, AT1G18700, AT4G29270,
AT5G61605, AT5G02080, UKL5, NIP5;1, AT4G29580, AT5G64735, HB-8, AT2G16595, PP2A-1, SYTD, AT5G44260, bZIP44, AT4G34600, D6PK, AT4G08107, JOSL, UBC30, AT3G27968, EMB2763, AT3G08820, AT2G17970, MYB68, AT4G03723, AT3G01085, AT4G13450,
WSD1, AT4G37235, LSH5, AT3G15770, MYB89, AT2G32380, AT5G49860, AT4G16748, AT4G07790, AT5G49380, RPL, YUC2, SMZ, AT3G27360, AT5G16520, AGL33, AT3G57810, AT1G48650, AT2G44798, AT1G76110, AL6, NRPD2A, COL4, CSTF77, GSTU28,
AT1G54820, LAZ5, ZWI, LBD38, AT3G52500, AT5G13940, AT4G25433, AT4G20200, AT1G52300, AT2G30120, NADK3, AT2G32880, AT4G00390, RALFL24, AT1G66060, AT1G21380, AT3G11560, AT4G32375, AT1G15130, AT3G29300, MAPKKK18, TRM19, AT3G47530, REN1, AT2G04770,
PMEPCRA, AT1G36675, AT1G54920, AT2G01480, AT3G62630, MC3, ECT11, AT5G52055, CLT2, AT5G66500, EFS, MIR160c, AT1G61900, TBL42, JP630, AT5G35607, CYCD5;1, AT1G15740, FOLB2, AT4G19670, MYB66, AT1G43030, AT5G64552, AT4G03745, AT5G43670,
AT3G13590, AT4G27340, AT1G17910, ATG8F, AT1G47940, AT1G56100, AT2G31345, ATS, PGR7, AT1G71810, EIF3C, AT1G27530, AT5G55650, EXL5, FBD1, OCT2, AT4G09649, AT5G42000, AT2G34357, AT2G25380, HB23, ASG1, LBD27, AT2G10970, AT2G47250,
YAB3, CPK6, AT3G53590, AT3G43158, PDF1.5, HSD2, AT4G03660, AT1G19230, AT1G65940, GLR2.3, AT1G51830, AT1G02080, AT4G13710, AT1G03810, TGG1, FUG1, AT1G21695, AT4G07330, AT1G57600, AT5G18740, LCR13, AT2G12780, AT5G67245, ML4, LOG3,
AT1G45015, AT5G42940, AT3G07290, UMAMIT47, FAR8, AT4G00560, AT5G24450, AT3G27883, AT1G63295, AT5G57625, NAXT1, AT5G19390, AT2G07200, AT5G54360, AT1G53180, AT3G10590, AT1G21730, WIP4, AT5G11910, AT3G61160, AT4G29420, AT3G14395, AT3G45070, AT3G51940, AT3G25840,
AT2G16385, RECQSIM, AT4G07869, AT2G17115, RTE1, AT1G52540, AT4G00780, AT2G01840, AT1G08220, AT3G09980, MYB54, AT3G61198, AT2G47150, TPS12, AT1G55680, AT1G28395, AT2G18420, AT5G56452, AT3G24840, AT1G80290, AT3G24690, scpl40, AT1G73020, AT4G31470, AIL6,
CPK29, CYP706A4, AT5G01260, AT3G19940, bZIP48, AT2G36260, AT1G78790, MEE53, AT1G71980, AT4G17470, CRK37, UGD1, BGAL17, CYP94D1, DOF1, ATSRL1, AT5G44840, AT4G12650, AT3G20015, AT1G35430, AT3G55180, AT1G78140, AT3G47680, AT2G30780, AT4G31330,
AT4G36210, DFC, SULTR3;2, AT3G42712, Cand7, AT5G63180, RPA2, AT3G26742, AT2G13469, ADC2, HCF106, AT5G12050, AT2G10590, AT2G10000, AT3G26490, AT3G07025, AT1G77830, AT5G01365, AT1G21200, SP1L5, AT2G10232, AT5G61290, pPLAIIIbeta, AT5G50010, AT1G34360,
CPK16, AT1G12990, AT5G17190, AT1G56400, PLAT1, AT4G01740, AT3G16190, AT5G11870, TAC1, AT2G16620, AT4G07862, ACDO1, AT5G54630, AT2G39710, GBF2, AT4G35940, AT1G75420, AT2G16860, AT3G30820, AT1G63600, IAMT1, AT4G08033, AT3G07940, AT3G27610, AT1G24270,
AT5G37910, AT3G18170, ZIP5, AT4G32560, AT4G07750, AT4G19800, AT3G44810, AT3G20380, AT3G07200, YLS7, SGR5, CUC1, AT2G09890, ARI7, AT4G37570, AT3G26486, AT2G46535, LRR XI-23, AT2G39430, PIPK11, CYP705A24, AT3G17570, CLE2, GlcNAc1pUT1, AT1G05280,
GFAT, AT3G17265, AT1G67760, AT1G56710, SPPL2, STP1, AT3G49820, AT5G28405, BSK1, AT5G62360, ENT6, AT3G29000, AT3G31430, PRS, PFA-DSP2, XTH32, AT1G35435, PAP15, ATE1, MYB50, ORP1D, AT2G16676, AT5G40900, AT2G28920, AT1G05615,
AT2G35880, TCP17, CTEXP, PUM8, ORC1B, AT3G05390, WRKY12, AT5G41580, AT3G14025, PUB25, LON2, AT1G05290, AT1G17495, AT5G22090, ABIL3, PAP19, AT1G48080, GTE7, AT5G03310, YUC1, AT1G47310, AT1G50830, AT2G46494, AT2G12340, NUDX13,
BGAL9, AT1G12630, PLIM2b, AT1G63105, AT1G24480, MYB61, AT4G29930, AT5G22608, TIP4;1, AT5G18370, AT4G32870, AT3G55760, SDR2, AT1G08940, OEP80, AT3G56590, AT3G22970, AT1G33570, DLAH, AT1G13670, AT5G17500, GDU2, PUB17, TAF15b, AT5G35914,
SSP, PLSP1, AT1G29080, AT4G01245, AT3G30849, AT5G28970, AT3G25080, KAN2, LAC16, AT1G64380, PLC8, AT2G45990, LSH9, LECRKA4.2, AT3G44140, ATX2, AT1G45010, RTFL19, AT3G20975, AT5G40450, WOX10, AT4G22900, RPL18AA, AT1G60590, AT2G05765,
AT1G67645, AT2G03860, AT2G14840, Erv1, AT5G38790, AT5G23235, AT1G67120, AT3G09200, AT4G39420, AT4G10990, GH9B17, AT4G10190, AT1G16690, ANAC087, AT4G14200, BPC2, AT4G00124, AT5G50011, AT4G32295, AT1G03495, AT3G29633, AT2G24280, RPT2, AT4G08555, AT3G30170,
AT3G13430, AT2G07042, AT2G44920, WRKY38, AT1G66890, LHCA2, AT3G16175, AT1G76460, SCPL19, AT1G20600, AT3G43900, AT5G48360, AT3G01516, AT3G11810, IAA18, AT2G32320, AT4G08263, AT1G32700, AT3G14160, EMB1144, AT1G29960, AGP16, AT2G12450, AT2G28870, LAX1,
MYB37, NOGC1, BZIP60, LAS1, IPT7, CCR1, HDG3, MIR395f, AT3G42160, AT1G50650, AT5G23390, MYB95, AT4G19510, SKIP2, AT1G63055, AT3G05220, AT3G60180, MRU1, AGP14, G18E, CYP81F4, AT3G24750, AT1G44010, AT2G18540, NUDX25,
AT2G07780, PIN1, NUDT8, AT4G17800, EXGT-A3, TBL35, STP14, AT2G37130, NAC003, AT3G45510, AT2G15580, AT5G37200, SWEET7, CHL-CPN10, AT1G19840, LGO, SKS6, AT5G04730, AT5G07380, CYP94B1, AT4G11340, AT4G10603, AT3G19800, AT4G22740, AT3G23090,
AT1G22030, AT1G28080, BGLU46, LNO1, AT5G40620, AT2G30320, AT4G36610, AT2G23890, AT1G77855, AT5G21080, AT5G53940, AT1G78280, AT3G30803, AT3G28216, AT1G04280, AT1G14640, PERK11, GT18, AT1G02350, AT5G45960, AT4G04316, AT2G20320, LETM2, AT3G04350, AT3G22550,
AT1G08165, SAUR9, CLE41, AT1G31900, TOM1, DIS1, PDE338, AT1G30820, PSK1, AT5G25820, AT1G09310, AT2G14843, MUG7, AT1G17680, AT3G19340, AT5G46030, ENOC, AT2G18720, AT3G23550, AT5G36270, AT2G03972, EMB3142, AT2G36690, ATPI4K ALPHA, ESK1,
AT1G19060, AT1G20400, AT1G76530, AT3G53600, RHL41, AT1G44760, SWEET4, MIR166a, MLH3, AT1G06510, XTH16, AT5G57010, MAN5, AT2G19806, AT3G61310, CPISCA, AT1G49920, AT1G56120, AT4G06702, AFO, SON1, AT2G36730, NPSN12, FIS2, AT1G51440,
NIP1;2, scpl44, AT2G05960, MYB47, RAX2, AT3G28321, AT2G14590, CAF1b, AT4G10330, AT5G16740, AT1G62510, LSH6, AT3G62499, AT5G09461, AT4G31570, ATERDJ2B, HISN6B, DEG2, AT4G16330, ARL2, UGT88A1, UGT72E3, AT2G28400, DAZ2, AT3G30216,
RBL1, AT2G04680, RLP55, AT1G31166, AARE, UMAMIT3, LBO1, CLE14, AT3G42590, AT2G30990, AT3G49744, AT1G57570, ENT7, AT4G16140, AT5G16450, WRKY8, AT1G66540, AT1G19968, AT5G23955, GLK2, AT1G02630, AT3G22810, CKX2, AT1G48810, AT3G14890,
PAD4, ABCG39, AT3G22620, RABA6a, AT2G37840, RTM1, AT3G63240, AT5G53480, c-NAD-MDH3, GIF3, AT3G31915, AT1G65481, AT3G62330, AT5G28821, AT4G06700, AT3G30418, CAX3, AT2G21905, HCF152, AT5G59680, AT2G25560, CZF1, TT1, RBX1, AT3G62988,
AT2G41705, AT1G20135, AT5G15670, WAT1, AT5G35470, AT2G42420, CHR18, LAC8, RECQ4B, WOL, AT5G13140, AT2G03790, AT5G43680, RALFL6, MYB2, MIR166e, AT2G27160, ZFP10, ERF15, AT4G19430, AT5G22792, AT2G23093, AT4G35270, AT1G06070, AT2G40081,
ABCB2, AT2G05580, AT2G27360, AT3G10790, AT2G11180, AT3G51370, TIC, PUM13, AT5G25440, AT4G32378, AT3G09930, TCH2, AT1G26620, BME3, AT1G75290, CCD8, AT5G05300, AT1G35590, AT4G14380, AT1G74150, GTR2, AT5G17000, KNAT1, AT3G48550, AT5G35061,
ACX4, CCR2, SUP, BAT1, TRM9, AT3G60318, AT1G26850, AT4G13455, AT4G28330, AT4G14450, CAM1, FKBP15-1, AT1G48010, AT2G07215, HSI2, XTH15, AT3G29375, NUB, LACS1, AT3G51330, AT4G13992, ADS1, AT2G05642, AT5G46090, PAP2,
AT4G34780, GPAT6, SLAH1, ML1, AT2G11440, GAD5, AT5G01712, AT2G22122, GIS, AT5G25200, AT1G29179, AT3G45940, AT3G18350, MYBC1, UGT73C6, AT5G46060, CLC-B, TRM17, WRKY58, ATMDAR2, AT4G10320, AT5G33393, AT3G15720, AT1G08910, AT1G23720,
AT5G58412, AT3G20390, AT3G21210, UGT73B5, AT3G08505, ftsh3, AT5G64680, RHA1A, CW7, PKT4, AT2G18680, AT1G36495, AT1G70209, AT1G66940, AT2G05740, AT1G73340, CSLB02, AT3G22555, NAI2, AT3G31990, GSL10, AT2G15260, AT4G28650, AT3G33055, XYL4,
AT5G51780, AT3G44970, AT2G46490, NPR1, AT5G19175, AT1G34380, UMAMIT30, AT4G28080, AT2G27500, AT5G37470, TCX2, HLS1, RGE1, AT1G65950, AT1G12870, AT3G22961, CHIA, AT3G13500, MYB58, AT3G11100, RAD51B, NTL8, AT3G08980, AT4G04293, AT3G61898,
ESD4, NAM, AT1G33290, HSFC1, AT3G28530, STK, AT1G64010, AT2G10990, UBC6, AT1G01240, AT3G59020, PYL1, AT1G36390, AT1G42960, AT4G22290, AT1G32680, AT1G74330, AGL48, AT3G42791, AT1G34500, AT-HSFB2B, AT4G39140, AT1G58280, AT5G28785, AT4G26582,
AT5G44040, AT5G53451, AT3G12350, AT3G27290, AT3G17560, WRKY42, AT2G30930, AT2G16140, AT5G26640, AT3G29330, AT5G62770, PTR5, AT2G44340, AT1G57765, AT1G53970, NPC3, SUA, ERL1, PTL, AT4G12917, AT3G03620, CESA6, AT5G51560, AT2G41730, AT1G29640,
AT4G17616, AT4G01730, AT5G67130, AT5G26090, AT2G43445, AT2G39795, HIRA, AT2G44830, AT2G12325, AT1G06010, AT5G15510, AT4G37440, AT4G28030, HUA1, AT3G03240, CEJ1, QWRF3, GGPS3, AT5G52605, AT3G54780, AT4G33740, LACS3, AT3G17160, BAG1, AT4G23530,
LIS, RALFL10, AT2G25830, AT1G60783, AT4G25370, AT5G57670, ABCB16, AT5G42690, AT4G39955, UGT84A4, AT1G49060, AT3G60690, AT1G76878, AT5G34852, RS2Z32, GAMT2, GPT2, AT5G49260, CVP2, AT2G23348, AT5G61970, AT5G44565, AT4G01610, AT3G50810, AT1G51400,
MIR394a, AT5G24370, DiT2.2, AT1G75580, AT1G30845, AT3G17290, MYB20, AT5G11660, AT2G36053, AT3G45245, AT2G28310, FER1, AT3G14480, AT4G15990, AT1G70420, ARI1, AT3G03280, AT4G21970, AT1G26950, AT2G40500, AT3G61825, AT2G15850, AT1G64710, EDS5, NAC101,
AT5G25240, ARI6, TPPG, AT1G26796, UGT78D1, AT1G36960, AT1G50190, AT1G76700, ALDH10A9, AT1G14190, AT2G36550, AT1G20970, QWRF4, SAG29, AT1G20800, PP2-B12, TRM27, AT3G25130, TGA10, CHAL, AT4G30060, AT3G32180, AT5G44170, AT5G23510, AT5G13181,
AT2G30020, AT1G20890, AT3G05155, AT3G18940, AT1G34545, AT5G02450, AT2G32430, PDF2.5, AT5G51630, RRG, AT3G20640, AT2G40802, AT3G50755, AT5G46600, AT1G42120, FEY, AT5G60800, PRMT6, YAB2, BRG3, TOM3, AT3G51200, ATMPK8, AT1G60410, CYP71A19,
AT1G44674, AT5G50140, AT2G16710, AT1G15450, AT1G03106, AT4G38495, AT4G27740, NTMC2T5.2, OLI2, AT3G07670, AT4G13615, SVR3, LBD31, ABCC9, ALB3, AT1G30190, AT1G48820, AT3G19055, RKD4, AT5G49800, EER4, AT1G05090, AT5G46430, SSL1, KAS III,
AT3G30834, RH39, AT5G64401, AT5G43710, LBD42, AT5G28469, FUS3, APR3, AT4G04260, AT3G21805, AT5G49680, CIPK12, ALATS, AT2G29970, PSK4, BLH5, RALFL34, CNGC4, AT4G08099, AT1G04390, AT1G13448, AT1G30940, ABCG34, HB20, AT1G76870,
AT1G14315, ATOZI1, PIP2A, AT3G49305, UGE5, PVA12, EDA40, AT1G11440, YDA, AT2G24990, ELF4, AT1G29200, RABG3B, scpl35, AT4G04545, AT1G05170, AT4G14120, AT4G03165, AT4G20320, CNX5, NDA2, scpl18, WRKY29, AT2G47560, CGA1,
AT5G09463, AT4G26190, AT2G33140, AT1G74220, TASIR-ARF, AT4G12050, AT1G28120, AT5G27395, AT1G30760, AT1G75880, GSTU1, AT3G42798, AT5G25430, AT1G42852, AT5G16730, AT5G54860, GID1C, AT1G35760, AT5G50805, AT1G15090, AT3G53250, LCR35, AT4G23870, AT1G14688, SNRK2.7,
NCED2, AT4G04525, AT3G62270, AT5G52420, EMB1135, AT1G29520, AT4G29110, AT1G65485, AT2G02960, ATVPS33, CYP96A14P, AT1G05660, AT2G34080, AT4G33070, AT4G35850, AT1G03040, MEK1, AT1G64355, AT1G50750, AT3G59180, AT4G30490, AT1G76350, AT5G54020, AT5G45950, KAN,
AT5G58150, CH1, AT5G19095, AT2G11462, AT1G67430, NAC075, BRL3, AT1G69360, AT1G21973, AT4G34450, AT4G09690, ABCG17, AT5G61490, AT2G19940, emb2410, AT1G62225, AT1G43020, AT4G16563, AT3G29077, AT4G27652, UTR3, FMO1, KUP7, AT1G56345, CLO4,
AT5G66816, GSL12, AT1G74875, DHNAT2, AT1G42230, GLP5, AT2G26240, AT3G29769, AT3G57950, UGT84A1, TT2, AT1G05380, AT2G24690, Y14, AT4G22810, AT2G34110, AT1G09440, AT2G39400, FLA7, ASL1, AT5G57510, AT1G37080, AT2G13180, PAP25, VSR1,
AT3G24040, IQD27, AT5G32975, AT4G00752, AT5G16030, BON3, CYCD4;2, AT4G30010, TGA1, AT1G10310, AT1G17940, AT2G22088, WRKY48, AT5G35926, AT5G39090, CYP90D1, AT3G52360, AT1G74320, AT5G33624, HSL2, PCL1, ARI8, AT3G45900, C2, ERF13,
AT4G34670, LDL3, AT1G55430, AT5G48900, AT1G55615, AT5G17820, SIM, AT3G06770, NF-YB5, RTNLB3, UBC10, NF-YA6, AT3G59230, AT1G32583, AT3G57700, AT1G22160, AT1G70250, FAH1, AT4G04495, AAE12, AT1G55045, AT2G43800, SPCH, AT5G41890, EDA6,
XRCC4, AT5G60630, RLM3, FACE2, DWF4, AT2G42310, ABCG13, AT1G78110, AT1G31430, IPT9, KEA3, AT4G15710, AT4G07990, DD18, AT5G22590, IDL2, AT3G45690, NPQ7, AT5G45650, AT1G54095, PyrD, MPB2C, ABCF1, AT5G41640, AT5G25400,
AT5G47180, AT3G21950, AT4G33160, HB31, GH9C1, PDE318, YUC5, ARR7, EXPA20, AT1G78560, AP3, UNE12, TPPE, GAUT14, AT5G26620, AT3G55566, AT1G33200, AT5G52680, AT3G24230, PUB9, DHDPS2, AT5G20580, NF-YA9, AT3G49162, AT4G02090,
RHA1, GRL, AT3G56870, AT3G32305, AT4G17850, AT3G33528, AT5G35340, AT4G21250, ACC1, HEMA3, PGSIP8, AT1G67340, AT5G48560, PGPS2, LUP1, AT5G40460, PUB22, ERF38, CAT2, AT5G50315, RR21, RIC3, AT1G70390, AT3G62570, NAP1;2,
IPT1, AT3G05640, AT4G06542, AT3G42431, AT5G37474, AT1G69070, LSMT-L, AT1G35210, CIB1, BZIP34, AT4G15563, AT5G46874, AT2G20010, AT3G05830, ASML2, AT5G28560, AT1G50280, AT2G45630, AT4G26210, GNL1, JLO, AT4G39900, AT2G01580, AT2G23330, BZO2H1,
AT4G36850, AT2G44600, LIP1, AT4G28770, AT3G12760, AT3G30456, AT5G65040, NRT1.1, AT2G14830, AT2G15860, AT1G80180, AT1G49280, AT5G04970, AT1G23970, AT5G15995, AT2G44760, AT3G12981, AT5G23490, AT5G62400, AT5G29033, AT3G60800, AT1G33860, AT2G05700, AT3G26880, AT1G05930,
RTFL17, AT1G59740, MYB116, AT4G36980, AT1G27280, AT5G35540, SGP2, AT2G05025, SLAH3, LAF3, TOC64-III, ACS5, AT1G36990, F3H, AT5G36210, AT3G45210, AT1G61688, AT5G51740, AT3G62735, AT2G22070, AT3G50610, AT2G09860, NF-YB13, AT3G57450, MYB87,
AT3G51280, AT3G45093, AT3G30843, AT1G48560, FAB1D, AT1G78882, IQD1, AT5G10960, AT3G43402, AT4G08120, AT1G20130, AT5G01230, CSLA14, AT1G36940, CBSX5, AT5G05600, AT1G04670, PLC5, AT5G43100, AT1G65900, AT1G67450, PUB29, AT5G28673, AT4G21216, XTH4,
AT1G30350, XCT, AT5G40810, AT1G26797, IQD26, AT1G12663, ECA2, CM3, AT2G35070, AT5G55570, AT5G64980, UGT76C2, AZI1, AT5G14370, OPT9, AK-HSDH II, MLP-300B, AT5G35460, CNBT1, AT5G61445, LOS4, AT5G54400, AT4G12545, AT1G64330, AT2G10555,
AT3G42656, AT5G07170, GXMT1, AT3G10040, AT5G41761, AT5G32060, AT5G44310, FPF1, ING2, IDL5, AT5G49700, ABCA9, AT4G22090, AT5G44760, AT1G73980, OPT4, AT3G39935, SAG101, PFK3, F8H, AT3G16370, AT5G55150, AT5G61280, ARC5, AT1G66210,
AT1G63980, GDU3, ZIP1, AT4G04630, AT1G56145, AT3G56760, AT1G31660, AT2G21430, HDG10, SIP2, SNRK2.5, TUA5, AT2G22580, AT3G23255, AT1G15730, AT1G33360, TBL38, NIP1, AT1G75600, AT5G38500, VATG3, AT5G20750, AT2G40995, AT5G43410, AT4G25400,
AT4G06639, AT5G24320, BGLU33, AT2G04795, AT5G22315, LCR, AT1G16860, AGO2, SCRL16, AT3G03852, AT5G23970, AT3G21030, DEG9, bZIP2, CUL3B, AT5G62780, AT1G31772, MLP34, AT1G11240, AT1G30580, RTFL21, TMO6, RCAR3, AT5G27690, AT1G15400,
AT2G25312, AT2G06025, RABA5d, NAC099, AT1G43666, PP2-B4, AT1G20795, AT1G24130, IQD13, AT2G13116, AT5G16100, AT5G59770, HB21, PIL5, AILP1, AT4G31510, AT3G02330, OFP6, JAL34, AT2G21420, SCPL9, AT1G16850, IMS2, AT5G41020, AT2G06160,
AT2G06760, UGT74D1, RLP51, PYL6, AT4G20040, AT5G50150, CYP71A20, AT2G30984, AT3G42690, AT1G10455, AT3G42316, UNE1, AT2G11852, AT1G66860, AT5G03545, AT2G04490, THAS1, AT1G50760, AT4G24380, IQD31, CSLG3, EMB2369, AT1G61255, PHR1, AT2G14535,
AT3G58060, AT1G08580, CYP89A2, AT2G31290, AT3G10526, AT3G17675, AT3G56570, AT4G08910, AT1G68238, AT3G19035, AT5G08270, AT3G19740, GYRB2, ADF2, AT1G50050, AT4G31630, AT1G33430, AT3G16900, AT2G36290, BRS1, AT5G66980, AT5G11940, CSLA02, AT5G48175, AT5G22320,
ROPGEF14, AT2G45340, AT4G08039, CIPK13, PEN3, AT2G10610, ALY1, AT4G04680, AT5G50840, MIR165b, AT1G72550, AT3G46360, MKK7, AT1G69190, AT5G28930, AT1G62790, AT1G29950, AGP21, emb2726, AT4G20310, AT3G07350, AT1G67200, ATPK7, AT4G38690, AT3G56010,
AT2G32240, AT5G54240, AT3G49420, iqd32, AT1G60460, SBT4.12, AT1G80810, OSB3, SYP32, AT2G07880, LAF1, AT3G54100, AT5G44630, KAPP, AT1G44050, ABCD2, AT5G64110, AT5G52280, AT1G35350, AT1G67700, RL6, AMSH3, AT3G48420, AT4G25250, AT2G11910,
AT4G19220, WR3, MGP2, AT2G06303, ATPMEPCRD, TI1, AT5G29031, AT1G08230, AT5G44080, AT5G56370, AT3G48745, GSTF14, AT4G08450, AT1G50380, AT1G54730, AT2G22795, DL1E, NAC046, AT5G01590, PGL34, AT1G71300, AT1G73400, PLT1, AT1G30910, ABF1,
AT1G64583, XTH29, AT4G01910, AT1G16740, AT3G16851, AT1G47920, AT5G46870, AT1G25230, AT3G61389, AT2G43850, AT3G57310, AAE15, DND1, AT1G69760, ANNAT1, AGD11, NDB2, AT1G01800, CLL2, CLE12, AT2G28507, AT1G17640, AT3G50720, TT4, AT1G37110,
AT1G58265, TPS4, AT1G14650, AT5G57770, UMAMIT20, AT4G18975, CLC-C, AT5G28823, AT1G57790, AGL43, AT4G35130, AT4G01530, AT5G50860, AT5G21070, OPS, AT5G57790, AT1G42700, NET1C, AT2G14910, AT5G33250, MT3, AT1G24068, AT1G34041, AT2G28510, AT5G17560,
AT5G06670, AT1G24420, MAPKKK17, IAA1, PGIP1, MED21, AT5G27330, AT1G44094, WRKY46, AT3G19540, PGL2, AT5G60140, CYP96A1, NRT1.7, RABC2b, AT3G63230, HWI1, AT3G02220, AT3G58440, AT2G27440, NRPD1B, AT2G17960, BRX, AT5G67411, AT1G09110,
AT5G27160, AT5G11220, AT1G05291, ERD3, AT3G25600, AT2G04930, ARA12, AT3G24490, AT1G43171, AT5G67460, AT3G57460, AT1G79210, AT5G35120, AT4G08956, TT5, AT2G05845, AT1G77746, ATBETAFRUCT4, AT5G14920, AT1G41755, PRORP1, AT2G31580, CLE4, AT3G24420, CPD,
MYB113, AT1G08590, REV, CDF3, AT3G27809, AT3G49350, AT3G04545, AT1G55660, AT1G76170, AT1G43715, AT2G01422, AT1G12669, AT5G42645, AT5G38030, AT3G10330, AT3G42700, SUN2, AT3G27390, AT1G49952, WOX8, XTH2, AXS1, AT4G03873, AT1G52470, GSH2,
CSLA03, AT2G37555, HAM4, AT2G35480, ATL3, AT3G29773, RBOH F, AT5G44060, AT1G79420, RAN1, AT2G41820, PTR1, AT5G28600, RUXF, AT1G73810, CYP71A16, AT2G19060, AT1G35950, HCHIB, AT3G10260, AT1G68810, SEC, AT4G19239, AT4G32970, AT3G22350,
AT5G20030, AT2G27240, DEAR3, AT5G45275, SLK2, SUMM2, PIRL6, AT3G25940, PRXCA, AT2G34585, AT5G04670, PYD4, FC1, AT1G41870, AT1G80450, AT5G57000, RUP2, AT5G60010, AT5G23950, AT4G34881, AT1G21327, DOF2.4, PAH1, MLO2, AT5G59130,
AT4G01330, AT3G59110, GONST1, AT4G13360, AT5G38975, AT2G01008, AT5G05750, ABCA1, AT5G53500, AT5G63065, NdhL, MIR414, AT1G50070, AT4G37608, AT4G21213, AT1G63660, AT3G12545, AT5G35930, AT5G36200, AT2G10680, AT4G20860, AT2G11640, KEA1, AT1G77640, AT1G35740,
GA3OX1, AT2G15345, AT1G61600, AT5G63087, RDUF2, LBD14, RS31, RNR1, AT1G09160, AT5G14720, AT3G62640, AT3G52460, ZAT11, RPT5A, GPK1, AT3G05160, RRTF1, DNF, WPP2, AT4G16447, GL2, AT5G49100, AT3G03670, BR6OX2, GalAK,
AT1G53541, GLX1, AT2G27650, AT5G67090, AT4G12950, AtIPCS1, AT1G04445, AT1G29660, TET9, SAC51, DA1, BHLH101, Tic20-IV, CYCB1;3, MYB74, AT2G05150, AT1G09550, SMB, RKF1, TBL6, ATS3, AT1G62030, GulLO2, FAR7, SIP1,
ABCB7, UBC23, TPK2, PDCB1, ATSPO11-1, AT4G25830, AT5G20165, NDPK1, AT4G03876, AT3G30520, PP2-B7, AT1G02681, NIP4;2, AT1G31163, YUC3, AT1G25370, AT3G22980, AT3G09032, ORP1C, AT5G43420, AT1G28760, ATATH8, CYP96A5, AT3G04732, AT3G61420,
PGRL1B, AT4G17765, SERK5, NGA3, AT2G22460, MAM1, YUC4, AT5G37610, GLR2.7, AT1G29770, CVL1, AT3G12830, GATA12, AT1G12330, AT1G35900, SOS2, GNA1, AT1G63570, BGLU22, HXK3, SNRK2.10, TBL19, AT1G75400, CAX2, AT2G24020,
AT3G44050, PMR6, AT5G58300, AT1G08315, AT4G24480, AT1G22720, AT3G12710, AT1G65130, ZW18, AT4G21640, DEG11, AT5G16590, AT1G61795, KAT3, WOX4, AT2G05970, AT5G24840, UBC31, AT1G26940, TBP2, AT5G38005, CRF4, AT2G30350, AUF1, ERF1,
AT5G45840, AT3G29050, LSH7, AT4G10220, AT3G28110, AT3G44160, AT1G32280, TRP1, AT2G01780, AT5G33390, AT1G75340, AT4G28025, AT1G75590, AT1G08210, AT3G57210, AT1G36936, AT1G67280, AT4G24050, AT1G21070, AT1G44085, GRP4, RABA2c, ENODL11, AT3G45740, ZIP6,
AT4G03010, AT2G10537, AT1G59453, AT3G42860, AT4G12135, AT1G22230, CAT3, UGT76B1, GPAT1, AT1G44740, AT1G40083, HB25, PGL1, AT2G18240, SDR5, AT5G66090, AT4G32030, AT3G45555, MCT2, AT1G03990, AT4G26255, AT5G52760, NAS4, MYB36, AT2G15340,
MOB1-like, AT1G10410, AUD1, RMA3, AT5G57200, SUVH6, AHG11, AT1G17970, AT1G75510, OZF1, PUM10, AT1G67400, AT2G30670, AT1G48750, AT5G53380, AT1G53635, PAP28, AT3G14120, OCP3, AT1G51805, AT4G06564, AT1G42699, AT3G03726, AT4G03340, WRKY31,
CCP2, GH9B13, SCPL13, AT3G28400, CYP708A2, AT5G03668, AT1G51090, GATA13, BBX15, AT1G30974, AT2G13273, AT1G06090, AT1G62760, AT1G76880, ATA27, MYB90, AT1G21020, AT3G20490, AT5G64100, AT4G09480, LOX1, MEE13, AT5G64880, AT2G36200, AT3G30716,
AT5G41130, THA1, CYSC1, AT3G62529, AT5G58595, AT5G37940, EXPA15, AT2G17490, QS, AT2G28660, CHX3, AT3G58410, AT5G13260, ATMYC1, AT1G26710, AT5G03435, AT2G40570, AT1G61260, AT5G09672, OTP81, AT5G62370, CRK34, AT5G11080, AT1G32930, AT3G24780,
AT1G77040, QWRF2, AT1G65385, AT4G08200, PUB45, AT2G27830, AT3G14452, TET17, FAB1A, XIK, GSA1, AT3G52920, iqd8, AT5G25490, AT3G23171, AT2G23100, AT4G35030, AT4G10210, CER2, WRKY65, WIT2, AT2G12905, AT5G24890, BBM, AT3G22415,
ERF5, AT1G12250, AT5G53770, AT3G45910, CYP78A5, NRPB8B, AT5G25940, AT3G25700, AT1G14470, AT3G24450, CHX23, P5CS2, AT2G44500, AT5G10420, AT1G57730, ACL5, VHA-A2, AT4G11940, AT1G66180, AT2G17110, AT3G45285, PDLP1, AT2G04235, FRS3, AT3G13820,
CYP710A1, AT1G01640, AT5G28235, AT5G19050, PUB15, TAG1, LAX3, PLC1, HAK5, AT1G26350, HA2, AT4G11020, AT1G50954, AT1G75370, AT1G54020, AT1G63850, AT4G30990, SWEET2, AT2G48030, AT5G26673, CIPK7, PUB18, CYP707A2, AT2G11630, AT2G22620,
AT4G31140, AT2G13590, AT1G31485, CID4, SWC2, AT1G72852, UBC35, AT3G49300, LCR57, AT5G40790, AT4G18260, AO, PP2-A15, AT2G01023, AT3G53370, AT2G16410, AT3G13270, AT5G45500, HB-12, AT1G80133, NRT2.3, AT5G51840, AT5G37900, AT1G23149, AT3G06125,
MYB43, AT5G06570, AT2G04060, AT4G32370, AT2G44420, ABCB19, CLV1, AT2G24240, AT2G14190, AT2G04042, SPT16, PARP1, SKIP3, GH9B1, AT2G43370, AT5G60190, AT1G75394, TGG2, MYB100, USP, AT5G29560, AT1G31040, AT5G13620, AT1G23150, AT2G02730,
AT4G17505, AT3G49040, SNRK2.3, BRG1, TAS3b, BPC3, MYB0, AT4G21950, AT2G06906, AT3G02500, CRK20, AT1G04780, AT1G60110, MIR157a, DPD1, RKD2, ER, AT1G11070, WRKY41, AT4G36270, LAC12, CRK, GTR1, AT3G11745, IDD16,
AT5G02530, PIP3, AT1G02070, BRL2, AT1G13195, PDK1, AT1G12000, TOR, NIA2, AT4G29905, CNGC17, MRN1, AT1G55140, MTHFR2, TAA1, SZF1, AT2G32160, AT1G32740, AT4G15390, AT2G20050, D27, AT5G46200, AT1G75980, NRPB3, AT2G47440,
AT4G36550, AT1G18980, AT3G61900, GLP9, AT3G29690, AT5G53920, AT5G48490, AT1G36732, tny, AT1G75810, AT4G37380, AT2G15830, AT5G42720, AT5G56850, AT5G48500, AT5G50830, AT3G61320, AT2G31670, AT2G43880, AT4G02630, AT3G28700, AT3G59430, WRKY10, AT2G14247, AT1G59660,
AT4G16190, AT4G23030, CPSF160, MAPKKK20, SAG21, CcdA, AT4G23970, GTL1, AT3G24517, RAP74, AT5G21222, ABCB1, AT5G07800, AT4G34540, AT3G07150, AT4G24175, ASL9, AT3G23310, DRM2, AT5G28250, BBX14, ABCC1, TPS13, AT4G13620, AT3G29075,
AT2G25970, MCT1, AT3G15640, CA2, AT1G23724, AT5G51055, FAF2, AT1G77280, VND1, CYSA, UCC2, AT2G21440, SCPL34, AT3G20620, AT2G31110, AT1G64385, AT3G05675, RKL1, AT5G39120, AT1G30030, CKX3, ZKT, APL, NAC1, AT2G36030,
scpl23, AT3G01300, AT2G41970, AT1G11170, AT4G23520, AT1G27660, EML1, PP2-A14, AT3G06780, AT4G14900, AT1G07920, TRM21, AT2G38090, AT4G07936, AT2G17500, AT1G35930, ORG1, AT5G14700, AT3G49000, AT1G54740, BRD4, AT3G23870, AT2G15000, CYP714A2, AT1G21350,
AT2G34186, EIF2, AT5G12270, EMB2788, AT1G05730, AT3G29430, AT2G38970, HDA6, AT1G40101, AT4G31320, AT3G29768, AT2G05985, ELF5, TLP5, AT3G60090, AT3G54000, AT5G45180, AT4G22190, AT4G23040, AT3G08740, AGP18, AT5G45605, MOM, CRTISO, AT5G28300,
MES4, CDT1, AT2G46940, AT1G35960, AT1G67050, AT5G35555, AT5G16170, AT4G26400, AT2G37950, AT2G11778, AT4G11310, LAC5, PHV, emb2739, AT5G34840, TPS04, MES14, LOG4, SR1, AT4G26600, AT1G76670, AT3G51090, AT1G74456, AT2G32150, AT3G56060,
AT3G06130, AT4G04200, MIR405a, AT4G31930, AT4G16680, AT1G50603, AT5G37790, AT1G35465, AT2G11600, AT1G32190, AT1G75388, AT1G30690, AT2G41130, WRKY13, AT5G37430, AT5G44050, CUC2, SOFL2, AT1G36010, AT2G45290, AT4G25670, AT3G03440, AT4G14020, arpc2b, XND1,
AT5G27220, AT5G03430, AT2G04580, AT5G53650, AT5G35710, AT3G63510, AT3G23060
